Organism: Gallus gallus
Source: Gene Ontology annotations
Aspect: biological process
Evidence codes: IBA biological aspect of ancestor; IEA electronic annotation

Genes annotated directly (2):
- EPRS (glutamyl-prolyl-tRNA synthetase): involved in, IEA
- EARS2: involved in, IEA; IBA

GO term: glutamyl-tRNA aminoacylation
The process of coupling glutamate to glutamyl-tRNA, catalyzed by glutamyl-tRNA synthetase. The glutamyl-tRNA synthetase is a class-I synthetase. The activated amino acid is transferred to the 2'-OH group of a glutamic acid-accetping tRNA. The 2'-O-aminoacyl-tRNA will ultimately migrate to the 3' position via transesterification.
Identifier: GO:0006424
Parent terms: is a tRNA aminoacylation for protein translation
